Organism: Homo sapiens
Source: DSigDB
Evidence: ChEMBL activity

Targets (1):
- AHR (aryl hydrocarbon receptor)

Compound: benzo[a]pyrene
